# Peters plus syndrome

Organism: Drosophila melanogaster
Source: Alliance of Genome Resources disease annotations
Evidence codes: IEA electronic annotation

A syndrome that is characterized by anterior chamber eye anomalies, short limbs with broad distal extremities, characteristic facial features, cleft lip/palate, and variable developmental delay/intellectual disability.

Associated genes (1):
- CG9109 (uncharacterized protein): implicated via orthology, IEA based on B3GLCT (Hsa), B3glct (Mmu)

Identifier: DOID:0080201
Synonyms: Krause-Kivlin syndrome; Krause-Van Schooneveld-Kivlin syndrome; Peters anomaly-short limb dwarfism syndrome; Peters anomaly with short limb dwarfism
Parent terms: is a Peters anomaly; is a syndrome; is a Growth Disorders; is a Congenital Limb Deformities; is a cleft lip
